Hepatocellular carcinoma
Homo sapiens, miEAA, MNDR precursor

microRNAs (419):
hsa-mir-516a-2, hsa-mir-495, hsa-mir-19b-2, hsa-mir-500b, hsa-mir-32, hsa-mir-3130-1, hsa-mir-181b-2, hsa-mir-522, hsa-let-7b, hsa-mir-484, hsa-mir-520g, hsa-mir-184, hsa-mir-615, hsa-mir-19b-1, hsa-mir-133b, hsa-mir-493, hsa-mir-301a, hsa-mir-3117, hsa-mir-23a, hsa-mir-190a, hsa-mir-325, hsa-mir-362, hsa-mir-200b, hsa-mir-26a-1, hsa-mir-521-1,
hsa-mir-1180, hsa-mir-500a, hsa-mir-103a-2, hsa-mir-664a, hsa-mir-1287, hsa-mir-205, hsa-mir-550b-1, hsa-mir-378d-1, hsa-mir-424, hsa-mir-602, hsa-mir-219a-1, hsa-mir-99a, hsa-mir-1302-2, hsa-mir-130a, hsa-mir-125b-1, hsa-mir-1202, hsa-mir-376c, hsa-mir-182, hsa-mir-526a-1, hsa-mir-148a, hsa-mir-27b, hsa-mir-30c-1, hsa-mir-421, hsa-mir-1302-3, hsa-mir-214,
hsa-mir-29b-1, hsa-mir-940, hsa-mir-194-2, hsa-mir-367, hsa-mir-129-1, hsa-mir-1-2, hsa-mir-409, hsa-mir-542, hsa-mir-15b, hsa-mir-208b, hsa-let-7a-2, hsa-mir-144, hsa-mir-487a, hsa-mir-1468, hsa-mir-503, hsa-mir-103a-1, hsa-mir-98, hsa-mir-548p, hsa-mir-153-1, hsa-mir-155, hsa-mir-509-3, hsa-mir-519e, hsa-mir-577, hsa-mir-194-1, hsa-mir-320d-2,
hsa-mir-539, hsa-mir-570, hsa-mir-21, hsa-mir-422a, hsa-mir-3179-3, hsa-mir-150, hsa-mir-337, hsa-mir-296, hsa-mir-9-1, hsa-mir-548a-3, hsa-mir-520a, hsa-mir-132, hsa-mir-613, hsa-mir-520d, hsa-mir-423, hsa-mir-3179-2, hsa-mir-7-2, hsa-mir-197, hsa-mir-135b, hsa-let-7c, hsa-mir-499b, hsa-mir-650, hsa-mir-375, hsa-mir-520e, hsa-mir-192,
hsa-mir-550a-3, hsa-mir-1-1, hsa-mir-376a-1, hsa-mir-1302-6, hsa-mir-320b-2, hsa-mir-625, hsa-mir-509-2, hsa-mir-302c, hsa-mir-329-2, hsa-mir-191, hsa-mir-200a, hsa-mir-329-1, hsa-mir-129-2, hsa-mir-766, hsa-mir-24-2, hsa-mir-1260b, hsa-mir-128-2, hsa-mir-140, hsa-mir-622, hsa-mir-139, hsa-mir-18b, hsa-mir-519a-1, hsa-mir-491, hsa-mir-431, hsa-mir-1228,
hsa-mir-107, hsa-mir-550b-2, hsa-mir-223, hsa-mir-1290, hsa-mir-186, hsa-mir-941-1, hsa-mir-9-3, hsa-mir-142, hsa-mir-33b, hsa-mir-145, hsa-mir-514a-2, hsa-mir-338, hsa-mir-515-1, hsa-mir-183, hsa-let-7f-1, hsa-mir-1302-5, hsa-mir-196b, hsa-mir-517a, hsa-mir-299, hsa-mir-610, hsa-mir-20a, hsa-mir-320a, hsa-mir-215, hsa-mir-126, hsa-mir-637,
hsa-mir-433, hsa-mir-1301, hsa-mir-320c-1, hsa-mir-548d-1, hsa-mir-137, hsa-mir-638, hsa-mir-138-1, hsa-mir-106a, hsa-mir-339, hsa-mir-187, hsa-mir-1269a, hsa-mir-599, hsa-mir-125b-2, hsa-mir-208a, hsa-mir-450b, hsa-mir-663a, hsa-mir-514a-1, hsa-mir-1285-2, hsa-mir-10b, hsa-mir-634, hsa-mir-26a-2, hsa-mir-3130-2, hsa-mir-346, hsa-mir-499a, hsa-mir-1271,
hsa-mir-34b, hsa-mir-340, hsa-mir-532, hsa-mir-519d, hsa-mir-320c-2, hsa-mir-331, hsa-mir-136, hsa-mir-644a, hsa-mir-1303, hsa-mir-760, hsa-mir-34a, hsa-mir-1302-4, hsa-mir-501, hsa-mir-675, hsa-mir-1258, hsa-mir-378d-2, hsa-mir-147b, hsa-mir-146a, hsa-mir-550a-1, hsa-mir-181d, hsa-mir-941-3, hsa-mir-592, hsa-mir-519a-2, hsa-let-7d, hsa-mir-124-1,
hsa-mir-22, hsa-mir-874, hsa-mir-429, hsa-mir-148b, hsa-mir-3127, hsa-mir-509-1, hsa-mir-590, hsa-mir-203a, hsa-mir-573, hsa-mir-518a-2, hsa-mir-432, hsa-mir-93, hsa-mir-381, hsa-mir-941-4, hsa-let-7e, hsa-mir-612, hsa-mir-370, hsa-mir-1296, hsa-mir-1299, hsa-mir-221, hsa-mir-199b, hsa-mir-195, hsa-mir-770, hsa-mir-212, hsa-mir-190b,
hsa-mir-101-1, hsa-mir-548d-2, hsa-mir-27a, hsa-mir-92b, hsa-mir-765, hsa-mir-218-2, hsa-mir-363, hsa-mir-608, hsa-mir-101-2, hsa-mir-630, hsa-mir-657, hsa-mir-450a-2, hsa-mir-134, hsa-mir-330, hsa-mir-488, hsa-mir-517c, hsa-mir-761, hsa-mir-302b, hsa-mir-3131, hsa-mir-181c, hsa-mir-512-1, hsa-mir-636, hsa-mir-877, hsa-mir-124-2, hsa-mir-181a-2,
hsa-mir-1236, hsa-mir-361, hsa-mir-33a, hsa-mir-383, hsa-mir-518b, hsa-mir-320d-1, hsa-mir-130b, hsa-mir-1285-1, hsa-mir-30d, hsa-mir-106b, hsa-mir-143, hsa-mir-151a, hsa-mir-18a, hsa-let-7a-3, hsa-mir-527, hsa-mir-575, hsa-mir-185, hsa-mir-23c, hsa-mir-1234, hsa-mir-494, hsa-mir-29c, hsa-mir-498, hsa-mir-10a, hsa-mir-372, hsa-mir-922,
hsa-mir-218-1, hsa-mir-30b, hsa-mir-3179-1, hsa-mir-449a, hsa-mir-379, hsa-mir-138-2, hsa-mir-300, hsa-mir-152, hsa-mir-326, hsa-mir-20b, hsa-mir-708, hsa-mir-516b-1, hsa-mir-548a-1, hsa-mir-224, hsa-mir-502, hsa-mir-216a, hsa-mir-30e, hsa-mir-1224, hsa-mir-454, hsa-mir-1302-7, hsa-mir-320b-1, hsa-mir-29b-2, hsa-mir-323b, hsa-mir-335, hsa-mir-133a-1,
hsa-mir-521-2, hsa-mir-16-2, hsa-mir-548a-2, hsa-mir-222, hsa-mir-19a, hsa-mir-425, hsa-mir-483, hsa-mir-508, hsa-mir-16-1, hsa-let-7f-2, hsa-mir-17, hsa-mir-449b, hsa-mir-216b, hsa-mir-181b-1, hsa-mir-204, hsa-mir-526a-2, hsa-mir-202, hsa-mir-25, hsa-mir-147a, hsa-mir-374a, hsa-mir-298, hsa-mir-873, hsa-mir-1302-1, hsa-mir-105-2, hsa-mir-211,
hsa-mir-1233-1, hsa-mir-518a-1, hsa-mir-198, hsa-mir-200c, hsa-mir-365b, hsa-mir-376a-2, hsa-mir-514a-3, hsa-mir-141, hsa-mir-154, hsa-mir-193a, hsa-mir-892a, hsa-mir-133a-2, hsa-let-7g, hsa-mir-128-1, hsa-mir-515-2, hsa-mir-26b, hsa-mir-95, hsa-mir-513a-1, hsa-mir-92a-2, hsa-mir-485, hsa-mir-210, hsa-mir-127, hsa-mir-199a-2, hsa-mir-29a, hsa-mir-196a-1,
hsa-mir-30a, hsa-mir-486-1, hsa-mir-497, hsa-mir-516a-1, hsa-mir-1233-2, hsa-mir-490, hsa-mir-345, hsa-mir-125a, hsa-mir-1249, hsa-mir-7-3, hsa-mir-105-1, hsa-mir-328, hsa-mir-34c, hsa-mir-373, hsa-mir-135a-1, hsa-mir-512-2, hsa-mir-30c-2, hsa-mir-520b, hsa-mir-193b, hsa-mir-455, hsa-mir-450a-1, hsa-mir-99b, hsa-mir-1302-8, hsa-mir-545, hsa-mir-516b-2,
hsa-let-7a-1, hsa-mir-103b-2, hsa-mir-100, hsa-mir-629, hsa-mir-15a, hsa-mir-199a-1, hsa-mir-378a, hsa-mir-217, hsa-mir-384, hsa-mir-96, hsa-mir-492, hsa-let-7i, hsa-mir-103b-1, hsa-mir-146b, hsa-mir-520f, hsa-mir-452, hsa-mir-181a-1, hsa-mir-24-1, hsa-mir-149, hsa-mir-448, hsa-mir-744, hsa-mir-122, hsa-mir-489, hsa-mir-506, hsa-mir-505,
hsa-mir-7-1, hsa-mir-153-2, hsa-mir-1277, hsa-mir-513a-2, hsa-mir-23b, hsa-mir-564, hsa-mir-92a-1, hsa-mir-9-2, hsa-mir-206, hsa-mir-3662, hsa-mir-377, hsa-mir-124-3, hsa-mir-451a, hsa-mir-31, hsa-mir-550a-2, hsa-mir-324, hsa-mir-526b, hsa-mir-4458, hsa-mir-135a-2
